Organism: Mus musculus
Source: DIANA-TarBase v9

Targets supported by HITS-CLIP, sRNA-Seq (1):
Rpa3

microRNA: mmu-miR-341-3p
